Relations of Homo sapiens TFEB in MSigDB transcription factor motif sets, through Pathway Commons

TFEB has its expression controlled by ATF2; EN1; ESRRA; FOXF2; GTF2A1; GTF2A2; GTF3A; HLF; JUN; KAT2B; LEF1; MAF; MYOD1; NFIL3; NR1H3; RXRB; SP1; TCF3.